Phenotype: abnormal aortic valve flow
Species: Rattus norvegicus
Database: Rat Genome Database, Mammalian Phenotype annotations
Description: abnormality impeding normal blood flow or allowing blood to backflow through this valve into the left ventricle
Identifier: MP:0011929
Parent terms: is a abnormal cardiac valve flow

Genes whose perturbation gives this phenotype (1):
- Lepr (leptin receptor): PMID:32710530
